# GO0071364 cellular response to epidermal growth factor stimulus

Organism: Mus musculus
Source: miEAA, miRWalk GO mature

microRNAs (8):
- mmu-miR-101a-3p
- mmu-miR-324-3p
- mmu-miR-124-3p
- mmu-let-7b-5p
- mmu-miR-709
- mmu-miR-145a-5p
- mmu-miR-146a-5p
- mmu-miR-149-5p
